Pathway: synaptic vesicle exocytosis - neurotransmitter release pathway
Species: Rattus norvegicus
Database: Rat Genome Database Pathway Ontology annotations
Description: Release of neurotransmitters is mediated through the exocytosis of neurotransmitter-filled synaptic vesicles. Synaptic vesicle trafficking cycle is composed of a number of steps that culminate in calcium-triggered fusion and release.
Identifier: PW:0000405
Parent terms: is a synaptic vesicle cycle pathway
Evidence codes: TAS traceable author statement

Genes annotated directly (1):
- Stxbp1 (syntaxin binding protein 1): TAS PMID:8247129
